Disease: Cerebral Small Vessel Diseases
Species: Homo sapiens
Database: DisGeNET, all sources
UMLS: C2733158
Class: Disease or Syndrome

Score 0.3 or more (5):
HTRA1 COL4A1 GLA ATP1A2 SCN1A

Score 0.1 to 0.3 (1):
NOTCH3

Score below 0.1, mostly text-mined (56):
COL4A2, APOE, AGT, CRP, CSF3, IL6, REN, CST3, KCNJ13, MPO, TLR4, AGRP, ANGPT2, BAX, VPS51, CASP3, CDKN2A, COMT, DCN, ACE, FOXC1, GRN, IL1A, IL1B, CXCL8,
IL17A, LDLR, LEP, MTHFR, MYLK, NEFL, PITX2, CTSA, PTH, SHBG, STAT3, TFPI, TGFB1, TNF, VDR, VEGFA, PLA2G7, FGF23, APOL1, SELENBP1, ARTN, KL, ADIPOQ, TSHZ1, CAPN10,
MEMO1, CCHCR1, RBM15, COLGALT1, SNORD118, C20orf181
